Organism: Danio rerio
Source: FishEnrichr library Phenotype GeneRIF Predicted zscore
Set type: genes predicted for the term from their co-expression with genes already linked to it

Genes (77):
- ackr3b (atypical chemokine receptor 3b)
- ajuba (ajuba LIM protein)
- akt2 (AKT serine/threonine kinase 2)
- alcamb (activated leukocyte cell adhesion molecule b)
- amotl2a (angiomotin like 2a)
- angptl2b (angiopoietin like 2b)
- boc (BOC cell adhesion associated, oncogene regulated)
- cav1 (caveolin 1)
- cdh2 (cadherin 2, type 1, N-cadherin (neuronal))
- cdon (cell adhesion associated, oncogene regulated)
- cemip2 (cell migration inducing hyaluronidase 2)
- cers2b (ceramide synthase 2b)
- cnn2 (calponin 2)
- col18a1a (collagen type XVIII alpha 1 chain a)
- col4a5 (collagen type IV alpha 5 chain)
- col4a6 (collagen, type IV, alpha 6)
- creb3l2 (cAMP responsive element binding protein 3 like 2)
- ctnna1 (catenin alpha 1)
- cxcl12b (C-X-C motif chemokine ligand 12b)
- cyp2aa9 (cytochrome P450, family 2, subfamily AA, polypeptide 9)
- dag1 (dystroglycan 1)
- dld (deltaD)
- dusp6 (dual specificity phosphatase 6)
- ephb4a (eph receptor B4a)
- ephb4b (eph receptor B4b)
- fbn3 (fibrillin 3)
- fgfr1a (fibroblast growth factor receptor 1a)
- flncb (filamin C, gamma b (actin binding protein 280))
- fn1a (fibronectin 1a)
- foxc1a (forkhead box C1a)
- frem1b (Fras1 related extracellular matrix 1b)
- frem3 (Fras1 related extracellular matrix 3)
- fzd2 (frizzled class receptor 2)
- fzd7a (frizzled class receptor 7a)
- gfpt1 (glutamine--fructose-6-phosphate transaminase 1)
- gli1 (GLI family zinc finger 1)
- gli2a (GLI family zinc finger 2a)
- gli2b (GLI family zinc finger 2b)
- gpc4 (glypican 4)
- greb1 (growth regulating estrogen receptor binding 1)
- hmcn2 (hemicentin 2)
- hoxb1a (homeobox B1a)
- igf2bp1 (insulin like growth factor 2 mRNA binding protein 1)
- jam3b (junctional adhesion molecule 3b)
- krt8 (keratin 8)
- lama5 (laminin subunit alpha 5)
- lamb1a (laminin subunit beta 1a)
- lfng (LFNG O-fucosylpeptide 3-beta-N-acetylglucosaminyltransferase)
- meis3 (myeloid ecotropic viral integration site 3)
- mmp15b (matrix metallopeptidase 15b)
- mvp (major vault protein)
- myh10 (myosin, heavy chain 10, non-muscle)
- myo1cb (myosin Ic, paralog b)
- net1 (neuroepithelial cell transforming 1)
- notch1b (notch receptor 1b)
- notch3 (notch receptor 3)
- nrarpa (NOTCH regulated ankyrin repeat protein a)
- ntn2 (netrin 2)
- pard6gb (par-6 family cell polarity regulator gamma b)
- pdgfra (platelet-derived growth factor receptor, alpha polypeptide)
- plod1a (procollagen-lysine, 2-oxoglutarate 5-dioxygenase 1a)
- plxnb2a.1 (plexin b2a, tandem duplicate 1)
- prdm5 (PR domain containing 5)
- ptch2 (patched 2)
- rock2a (rho-associated, coiled-coil containing protein kinase 2a)
- sec31a (SEC31 homolog A, COPII coat complex component)
- slc2a10 (solute carrier family 2 member 10)
- smo (smoothened, frizzled class receptor)
- sulf1 (sulfatase 1)
- unc45b (unc-45 myosin chaperone B)
- vangl2 (VANGL planar cell polarity protein 2)
- vclb (vinculin b)
- wls (Wnt ligand secretion mediator)
- wnt5b (wingless-type MMTV integration site family, member 5b)
- ybx1 (Y box binding protein 1)
- zbtb16a (zinc finger and BTB domain containing 16a)
- znf503 (zinc finger protein 503)

Set: retinal pigment epithelium development
